Organism: Homo sapiens
Source: Harmonizome dataset GO Biological Process Annotations 2015
Set type: biological process

Genes (44):
- INPP5B (inositol polyphosphate-5-phosphatase B)
- DRC4 (dynein regulatory complex subunit 4)
- CATSPER2 (cation channel sperm associated 2)
- ATP1A4 (ATPase Na+/K+ transporting subunit alpha 4)
- CELF3 (CUGBP Elav-like family member 3)
- INSL6 (insulin like 6)
- SLC9C1 (solute carrier family 9 member C1)
- NEURL1 (neuralized E3 ubiquitin protein ligase 1)
- SMCP (sperm mitochondria associated cysteine rich protein)
- CACNA1I (calcium voltage-gated channel subunit alpha1 I)
- AKAP4 (A-kinase anchoring protein 4)
- APOB (apolipoprotein B)
- DDX4 (DEAD-box helicase 4)
- NALCN (sodium leak channel, non-selective)
- SLC22A16 (solute carrier family 22 member 16)
- NPHP4 (nephrocystin 4)
- PLTP (phospholipid transfer protein)
- CATSPER3 (cation channel sperm associated 3)
- CATSPER4 (cation channel sperm associated 4)
- TTLL5 (tubulin tyrosine ligase like 5)
- DNAJA1 (DnaJ heat shock protein family (Hsp40) member A1)
- DPCD (deleted in primary ciliary dyskinesia homolog (mouse))
- SORD (sorbitol dehydrogenase)
- MST1 (macrophage stimulating 1)
- SPEM1 (spermatid maturation 1)
- ROPN1B (rhophilin associated tail protein 1B)
- LDHC (lactate dehydrogenase C)
- ROPN1L (rhophilin associated tail protein 1 like)
- TNP1 (transition protein 1)
- CATSPERD (catsper channel auxiliary subunit delta)
- GAPDHS (glyceraldehyde-3-phosphate dehydrogenase, spermatogenic)
- PGK2 (phosphoglycerate kinase 2)
- INTS13 (integrator complex subunit 13)
- H1-6 (H1.6 linker histone, cluster member)
- CATSPER1 (cation channel sperm associated 1)
- DNAAF6 (dynein axonemal assembly factor 6)
- TEKT3 (tektin 3)
- TEKT2 (tektin 2)
- TNP2 (transition protein 2)
- TMF1 (TATA element modulatory factor 1)
- SLC26A8 (solute carrier family 26 member 8)
- SLIRP (SRA stem-loop interacting RNA binding protein)
- DNAAF11 (dynein axonemal assembly factor 11)
- ING2 (inhibitor of growth family member 2)

Gene set: sperm motility
Any process involved in the controlled movement of a sperm cell. (Gene Ontology, GO_0030317)
Link: http://amigo.geneontology.org/amigo/term/GO:0030317
